# nuclear envelope organization

Organism: Dictyostelium discoideum
Source: Gene Ontology annotations
Aspect: biological process
Evidence codes: IBA biological aspect of ancestor; IDA direct assay; IEA electronic annotation; IMP mutant phenotype

A process that is carried out at the cellular level which results in the assembly, arrangement of constituent parts, or disassembly of the nuclear envelope.

Genes annotated directly (7):
- DDB_G0274715 (hypothetical protein): involved in, IEA; IBA
- cenB (hypothetical protein): acts upstream of or within, IMP PMID:19465563
- icmA-2 (prenylcysteine methyltransferase): acts upstream of or within, IMP PMID:22572958
- DDB_G0287165 (AAA ATPase domain-containing protein): involved in, IDA PMID:35298348
- DDB_G0293138 (hypothetical protein): acts upstream of or within, IMP PMID:26999214
- dnmA (DNA -methyltransferase): acts upstream of or within, IMP PMID:40611661
- icmA-1 (prenylcysteine methyltransferase): acts upstream of or within, IMP PMID:22572958

Further genes annotated to more specific terms (5):
- vps32 (SNF7 family protein)
- vps20 (SNF7 family protein)
- vps60 (SNF7 family protein)
- DDB_G0277133 (SNF7 family protein)
- DDB_G0283687 (RNA recognition motif-containing protein RRM)

Identifier: GO:0006998
Synonyms: nuclear envelope organisation
Parent terms: is a membrane organization; part of nucleus organization; part of endomembrane system organization
Child terms with annotated genes: nuclear membrane organization (6)
